Relations of Saccharomyces cerevisiae TAN1 in curated interaction databases, through Pathway Commons

TAN1 interacts with EHD3 (IntAct) [PMID 16429126]; MRP1 (IntAct) [PMID 16429126]; MRPL22 (IntAct/BioGRID) [PMID 16554755]; MRPS16 (IntAct) [PMID 16429126]; MRPS17 (IntAct) [PMID 16429126]; MRPS28 (IntAct) [PMID 16429126]; MRPS35 (IntAct) [PMID 16429126]; MRPS5 (IntAct) [PMID 16429126]; MRPS9 (IntAct) [PMID 16429126]; NAB2 (BioGRID) [PMID 19840948]; PSD2 (IntAct) [PMID 16429126]; PUS1 (IntAct/BioGRID) [PMID 16554755]; PUS7 (IntAct/BioGRID) [PMID 16429126]; SLF1 (BioGRID) [PMID 22271760]; SSA1 (IntAct) [PMID 19536198]; SSA2 (IntAct) [PMID 19536198].